CTC-273B12.6
Homo sapiens, miEAA, NPInter mature

microRNAs (7):
- hsa-miR-3681-3p
- hsa-miR-382-5p
- hsa-miR-103a-2-5p
- hsa-miR-144-3p
- hsa-miR-216a-3p
- hsa-miR-876-5p
- hsa-miR-3167
